# Notch signaling pathway involved in arterial endothelial cell fate commitment

Organism: Bos taurus
Source: Gene Ontology annotations
Aspect: biological process
Evidence codes: IEA electronic annotation

The series of molecular signals initiated by binding of an extracellular ligand to a Notch receptor on the surface of the target cell and contributing to the commitment of a cell to an arterial endothelial cell fate.

Genes annotated directly (1):
- DLL1 (delta like canonical Notch ligand 1): involved in, IEA

Identifier: GO:0060853
Synonyms: Notch signalling pathway involved in arterial endothelial cell fate commitment
Parent terms: is a Notch signaling pathway; part of arterial endothelial cell fate commitment
